mmu-miR-1941-3p
Mus musculus, Enrichr library miRTarBase 2017

Set type: experimentally supported targets of a microRNA
Resource: http://mirtarbase.mbc.nctu.edu.tw/

Genes (15):
- Zfhx3 (zinc finger homeobox 3)
- Trappc13 (trafficking protein particle complex 13)
- Wwp1 (WW domain containing E3 ubiquitin protein ligase 1)
- Trim2 (tripartite motif-containing 2)
- Btn1a1 (butyrophilin, subfamily 1, member A1)
- Atpaf1 (ATP synthase mitochondrial F1 complex assembly factor 1)
- Wnt3 (WNT family member 3)
- Septin3 (septin 3)
- Cd99l2 (CD99 antigen-like 2)
- ZNF627
- Grap2 (GRB2-related adaptor protein 2)
- Tmem64 (transmembrane protein 64)
- Zbtb44 (zinc finger and BTB domain containing 44)
- Creb5 (cAMP responsive element binding protein 5)
- Man1a2 (mannosidase, alpha, class 1A, member 2)
